Organism: Homo sapiens
Source: Rat Genome Database disease ontology annotations
Evidence codes: IAGP association of genotype and phenotype; IDA direct assay; ISO sequence orthology

Genes annotated directly (6):
- GSTM1 (glutathione S-transferase mu 1): severity, IAGP PMID:24840051
- GSTT1 (glutathione S-transferase theta 1): IAGP PMID:23590899
- MBL2 (mannose binding lectin 2): susceptibility, IAGP PMID:20172753
- NOS3 (nitric oxide synthase 3): susceptibility, IAGP PMID:25263931
- PDE9A (phosphodiesterase 9A): treatment, ISO PMID:22833547
- SLC4A1 (solute carrier family 4 member 1 (Diego blood group)): IDA PMID:23643401

Disease: Vaso-occlusive Crisis
A common painful complication of sickle cell anemia in adolescents and adults.
Identifier: DOID:9003197
Synonyms: Hemoglobin SS disease with vasoocclusive crisis
Parent terms: is a sickle cell anemia
